# GO0048384 retinoic acid receptor signaling pathway

Organism: Homo sapiens
Source: miEAA, miRWalk GO mature

microRNAs (23):
- hsa-let-7b-5p
- hsa-let-7c-5p
- hsa-miR-103a-3p
- hsa-miR-10a-5p
- hsa-miR-1180-3p
- hsa-miR-124-3p
- hsa-miR-125a-5p
- hsa-miR-1301-3p
- hsa-miR-132-3p
- hsa-miR-138-5p
- hsa-miR-155-5p
- hsa-miR-16-5p
- hsa-miR-182-5p
- hsa-miR-193b-3p
- hsa-miR-218-5p
- hsa-miR-320c
- hsa-miR-335-5p
- hsa-miR-378a-3p
- hsa-miR-423-3p
- hsa-miR-484
- hsa-miR-615-3p
- hsa-miR-7-5p
- hsa-miR-744-5p
